# negative regulation of protein localization to kinetochore

Organism: Nakaseomyces glabratus CBS 138
Source: Gene Ontology annotations
Aspect: biological process
Evidence codes: IEA electronic annotation

Any process that stops, prevents or reduces the frequency, rate or extent of protein localization to kinetochore.

Genes annotated directly (1):
- CAGL0L03586g: acts upstream of or within, IEA

Identifier: GO:1905341
Synonyms: down regulation of protein localisation to kinetochore; down regulation of protein localization to kinetochore; down-regulation of protein localisation to kinetochore; down-regulation of protein localization to kinetochore; downregulation of protein localisation to kinetochore; downregulation of protein localization to kinetochore
Parent terms: is a negative regulation of protein localization; is a regulation of protein localization to kinetochore
Regulates: negatively regulates protein localization to kinetochore
